microRNA set: EPM2A
Species: Homo sapiens
Database: miEAA, miRTarBase mature

microRNAs (3):
hsa-miR-21-5p hsa-miR-192-5p hsa-miR-215-5p
